Organism: Homo sapiens
Source: miEAA, GO Annotations indirect mature

microRNAs (90):
- hsa-miR-4713-3p
- hsa-miR-1260a
- hsa-miR-4644
- hsa-miR-508-5p
- hsa-miR-4446-5p
- hsa-miR-4423-5p
- hsa-miR-218-1-3p
- hsa-miR-3117-5p
- hsa-miR-4324
- hsa-miR-140-3p
- hsa-miR-4665-5p
- hsa-miR-4271
- hsa-miR-4424
- hsa-miR-17-5p
- hsa-miR-6862-3p
- hsa-miR-6851-3p
- hsa-miR-1-3p
- hsa-miR-6511a-3p
- hsa-miR-197-3p
- hsa-miR-6775-3p
- hsa-miR-3156-3p
- hsa-miR-6784-3p
- hsa-miR-3145-5p
- hsa-miR-4429
- hsa-miR-625-5p
- hsa-miR-1470
- hsa-miR-6771-3p
- hsa-miR-4723-5p
- hsa-miR-4768-3p
- hsa-miR-328-3p
- hsa-miR-320d
- hsa-miR-4525
- hsa-miR-4667-3p
- hsa-miR-1260b
- hsa-miR-483-5p
- hsa-miR-9-3p
- hsa-miR-744-3p
- hsa-miR-6778-3p
- hsa-miR-320a-3p
- hsa-miR-4715-5p
- hsa-miR-1291
- hsa-miR-4700-3p
- hsa-miR-519d-3p
- hsa-miR-1303
- hsa-miR-7111-5p
- hsa-miR-6843-3p
- hsa-miR-6721-5p
- hsa-miR-5695
- hsa-miR-1229-3p
- hsa-miR-99a-5p
- hsa-miR-637
- hsa-miR-3691-3p
- hsa-miR-3682-5p
- hsa-miR-485-5p
- hsa-miR-6848-3p
- hsa-miR-1224-3p
- hsa-miR-1275
- hsa-miR-20b-5p
- hsa-miR-4290
- hsa-miR-5698
- hsa-miR-548c-3p
- hsa-miR-4495
- hsa-miR-188-3p
- hsa-miR-320b
- hsa-miR-5010-5p
- hsa-miR-20a-5p
- hsa-miR-320e
- hsa-miR-3663-5p
- hsa-miR-6780b-5p
- hsa-miR-4722-5p
- hsa-miR-4804-3p
- hsa-miR-425-5p
- hsa-miR-193b-5p
- hsa-miR-4653-3p
- hsa-miR-320c
- hsa-miR-93-5p
- hsa-miR-6511b-3p
- hsa-miR-6131
- hsa-miR-4716-5p
- hsa-miR-19b-3p
- hsa-miR-4720-3p
- hsa-miR-544b
- hsa-miR-6089
- hsa-miR-106b-5p
- hsa-miR-7112-5p
- hsa-miR-155-3p
- hsa-miR-4725-3p
- hsa-miR-6501-5p
- hsa-miR-6870-5p
- hsa-miR-100-5p

microRNA set: intracellular sphingolipid homeostasis (GO:0090156)
